nephrotic syndrome type 3
Rattus norvegicus, Rat Genome Database disease ontology annotations

A familial nephrotic syndrome characterized by early childhood onset, steroid restance and diffuse mesangial sclerosis in most patients that has material basis in homozygous or compound heterozygous mutation in the PLCE1 gene on chromosome 10q23.

Identifier: DOID:0080382
Synonyms: early-onset nephrotic syndrome type 3; NPHS3; PLCE1-related condition
Parent terms: is a autosomal recessive disease; is a familial nephrotic syndrome
Evidence codes: ISO sequence orthology

Genes annotated directly (1):
- Plce1 (phospholipase C, epsilon 1): ISO from OMIM; ISO from ClinVar PMID:16199547
